# TG(20:4(5Z,8Z,11Z,14Z)/22:5(7Z,10Z,13Z,16Z,19Z)/18:3(9Z,12Z,15Z))

Organism: Homo sapiens
Source: Harmonizome dataset HMDB Metabolites of Enzymes
Set type: metabolite
Association: protein-metabolite associations by manual literature curation
Measurement: association by literature curation

Genes (34):
- PNPLA4 (patatin like domain 4, phospholipase and triacylglycerol lipase)
- APOA5 (apolipoprotein A5)
- LIPA (lipase A, lysosomal acid type)
- PNLIP (pancreatic lipase)
- APOB (apolipoprotein B)
- PNLIPRP2 (pancreatic lipase related protein 2 (gene/pseudogene))
- CPT1A (carnitine palmitoyltransferase 1A)
- APOE (apolipoprotein E)
- MOGAT2 (monoacylglycerol O-acyltransferase 2)
- APOC3 (apolipoprotein C3)
- PLB1 (phospholipase B1)
- APOA4 (apolipoprotein A4)
- CD36 (CD36 molecule (CD36 blood group))
- PNLIPRP1 (pancreatic lipase related protein 1)
- CEL (carboxyl ester lipase)
- LIPG (lipase G, endothelial type)
- LIPF (lipase F, gastric type)
- CPT2 (carnitine palmitoyltransferase 2)
- MGLL (monoglyceride lipase)
- MOGAT3 (monoacylglycerol O-acyltransferase 3)
- MOGAT1 (monoacylglycerol O-acyltransferase 1)
- SLC27A1 (solute carrier family 27 member 1)
- CPT1B (carnitine palmitoyltransferase 1B)
- PNPLA3 (patatin like domain 3, 1-acylglycerol-3-phosphate O-acyltransferase)
- LIPE (lipase E, hormone sensitive type)
- LIPC (lipase C, hepatic type)
- LPL (lipoprotein lipase)
- MTTP (microsomal triglyceride transfer protein)
- P4HB (prolyl 4-hydroxylase subunit beta)
- DGAT2 (diacylglycerol O-acyltransferase 2)
- CETP (cholesteryl ester transfer protein)
- CES1 (carboxylesterase 1)
- APOA1 (apolipoprotein A1)
- DGAT1 (diacylglycerol O-acyltransferase 1)

Link: http://www.hmdb.ca/metabolites/HMDB54313
